Organism: Homo sapiens
Source: GenCC gene-disease validity submissions

Genes (2):
- MC1R (melanocortin 1 receptor): moderate (autosomal recessive, PanelApp Australia) PMID:12876664
- OCA2 (OCA2 melanosomal transmembrane protein): definitive (autosomal recessive, Ambry Genetics); definitive (autosomal recessive, ClinGen) PMID:1495987 PMID:1509264; strong (autosomal recessive, Labcorp Genetics (formerly Invitae)) PMID:15712365 PMID:19865097; supportive (autosomal recessive, Orphanet); 2 more

Disease: oculocutaneous albinism type 2
Identifier: MONDO:0008746
